Organism: Homo sapiens
Source: ChEA3 tissue library, muscle
Content: genes co-expressed with the factor in samples of this tissue

Co-expressed genes (300):
ENHO, SMPDL3B, SUV39H1, HAUS5, ULK4P3, PCBP2, FKBP4, PRMT5, PA2G4, ZNF512, MTA1, PHKG2, MSH5-SAPCD1, BAHD1, SLX1B, TOMM40, GFER, CDIPTOSP, MRPS2, COCH, E2F4, RPL13, MANEAL, RECQL4, DONSON,
STRIP1, HDAC3, ETNK2, RNF2P1, RP11-551L14.8, SAPCD1, GTF3C2, ALX3, CDK2, RP11-392E22.5, YY1, SULT1A2, GLUD2, EDC4, CPSF1P1, CYP4F25P, AHCY, RP11-182J1.14, AC241585.1, TMEM139, RP11-763B22.3, SERHL2, MDC1, GLYCTK, PPP1R35,
ZBTB45P1, CSPG4P5, ZNRF2P2, CHRM1, ZCCHC18, SULT1A3, AC213203.1, PRPF31, ULK4P2, SPNS1, RPSAP41, NOL12, TBC1D26, TMEM191B, SKOR1, PTENP1, RP11-475I24.9, AGAP7P, SMURF2P1, RP11-96L14.7, JMJD8, TDH, TPBGL, HCG22, GS1-259H13.13,
TCL1B, AP000347.4, KRTAP5-2, RP11-844P9.2, AC092573.2, OOSP1, OVCA2, CCNF, AGAP10P, PPP1R2P6, CHST4, CSNK2A3, RP11-81A22.5, C20orf204, RP11-403P17.5, CDK3, SMIM10L2A, GFOD3P, H1-10, PRSS2, RHOXF1P1, RNASE3, CPLX3, GAPDHS, KCNE2,
TUBA3D, RP11-213G2.1, RP11-106M3.2, RNASE2, C11orf97, ENPP7P3, MAGEB17, RP11-104G3.2, LMAN1L, CYP4F2, AC025263.3, RP11-77K12.5, REG3A, PPP1R2P1, GS1-600G8.4, CEACAM20, TEX21P, OBI1, PARP16, ZNF316, GRK6, NPM1P23, RP11-848G14.2, HSD3B1, TMEM247,
GIMD1, FAM187B2P, GLUD1P6, UBE2Q2P16, RP11-343C2.7, RP11-343C2.9, RNF186, SIGLEC22P, RP5-937E21.8, AC090958.5, UOX, FAM25BP, RP11-1223D19.2, RP3-465N24.5, HLA-J, RP11-322E11.6, SFTA2, IMPA1P1, NME2P1, OR5H5P, C3orf85, OR7E101P, RP11-262H14.11, RP11-10K17.3, ZFTA,
IGHE, MIPEPP3, SAA2-SAA4, CTD-2285G11.1, PSPC1P1, RP11-204M4.2, ESRRAP2, NR2E3, WHR1B, RP11-586K12.13, CLEC20A, TRIM26BP, ANTXRLP1, XX-FW81066F1.2, RP11-322N21.2, FAM25A, PFN1P3, AC090774.2, RNASE7, AC004381.8, TRGV3, CTD-2666L21.1, ENPP7P1, RP11-433C9.3, RP4-614O4.11,
RP11-145E5.5, MRPL35P3, SCAMP1, LA16C-306E5.2, XXBAC-BPG32J3.20, NRN1L, RP11-553K23.2, CYP4A26P, AC005779.2, RP11-15B24.3, GJB4, AGAP13P, RP11-403I13.4, RAB40AL, VPS11, PDZK1P1, RP11-113K21.3, AC007389.1, MUC22, DEFB131A, ACR, IFITM4P, TRIM17, AC144568.4, HMGN2P15,
RP11-697N18.3, CALHM6, ATXN3L, ABHD16A, RP11-1221G12.2, RP11-508N22.9, OVOL1, MS4A15, RPS15, C6orf47, AL365273.1, CCL27, RP11-69H7.2, RP11-402G3.5, PGBD4P3, AC018804.6, TPTE2P3, RP11-369J21.13, TRGV4, RP11-723O4.3, RP11-73B2.6, RP11-453E17.3, CCDC33, CFAP99, HNRNPCP2,
SMIM2, PPP1R2P2, SELENON, CYP4F23P, HLA-DRB6, PAIP2, ANKRD62P1, RP11-211N8.3, CELF6, CTD-2547E10.6, DEFB109D, POLD1, ABCB1, RP11-505K9.4, DEFB109B, HSFY2, PGA5, RP11-192N10.2, CTC-479C5.6, ANTXRL, RP11-131M6.1, OGFOD2, AC243587.1, HMGN2P5, RP11-146B14.1,
OR6E1P, RP11-574K11.31, AC027682.1, RP11-795F19.5, MT1X, CSPG4P4Y, CTD-2313N18.7, SIGLEC6, CLDN34, RP11-55J15.2, ERLEC1P1, SLX1A, CSPG4P3Y, SNX18P2, MC1R, NUS1P2, PARP4P3, GPN1, RP11-727A23.1, AC003958.1, KRT41P, PFN1P4, RP11-141C7.5, PIK3R6, FBXL19,
LMNTD2, RP11-382B18.5, ATE1OSP, YTHDF3, RP11-248C1.3, CTC-459F4.6, RNY4P13, EEF2KMT, NUPR2, SULT1A4, RP11-83J16.3, C3orf86P, SPTLC1P1, GRAMD4P2, TMEM61, ATP6V0E2, DIPK1B, TMEM265, DUXAP8, CRAMP1, AC010547.9, ALPP, OR4A40P, RIOX1, RP11-403I13.9

Transcription factor: MAZ (MYC associated zinc finger protein)
